Organism: Xenopus tropicalis
Source: Alliance of Genome Resources disease annotations
Evidence codes: IEA electronic annotation

Associated genes (1):
- htr2a (5-hydroxytryptamine (serotonin) receptor 2A, G protein-coupled): implicated via orthology, IEA based on Htr2a (Rno)

Further genes annotated to more specific terms (7):
- nr3c1 (nuclear receptor subfamily 3 group C member 1)
- igf1r (insulin like growth factor 1 receptor)
- igf2 (insulin like growth factor 2)
- ercc4 (excision repair cross-complementation group 4)
- ercc6 (excision repair cross-complementation group 6)
- igf1 (insulin like growth factor 1)
- grm5 (glutamate receptor, metabotropic 5)

Disease: inflammatory and toxic neuropathy
A neuropathy that is caused by drug ingestion, drug or chemical abuse, or industrial chemical exposure from the workplace or the environment.
Identifier: DOID:2537
Parent terms: is a neuropathy
Child terms with annotated genes: alcoholic neuropathy (5); polyneuropathy due to drug (2)
